Organism: Homo sapiens
Source: miEAA, miRBase Pubmed precursor

microRNAs (50):
hsa-let-7a-1, hsa-let-7a-2, hsa-let-7a-3, hsa-let-7b, hsa-let-7d, hsa-let-7e, hsa-let-7f-1, hsa-let-7f-2, hsa-mir-101-1, hsa-mir-101-2, hsa-mir-124-1, hsa-mir-124-2, hsa-mir-124-3, hsa-mir-128-1, hsa-mir-142, hsa-mir-155, hsa-mir-15a, hsa-mir-16-1, hsa-mir-16-2, hsa-mir-17, hsa-mir-18a, hsa-mir-191, hsa-mir-19b-1, hsa-mir-19b-2, hsa-mir-20a,
hsa-mir-21, hsa-mir-221, hsa-mir-222, hsa-mir-23a, hsa-mir-24-1, hsa-mir-24-2, hsa-mir-25, hsa-mir-26a-1, hsa-mir-26a-2, hsa-mir-26b, hsa-mir-27a, hsa-mir-29a, hsa-mir-30a, hsa-mir-30c-1, hsa-mir-30c-2, hsa-mir-30e, hsa-mir-320a, hsa-mir-339, hsa-mir-378a, hsa-mir-422a, hsa-mir-423, hsa-mir-424, hsa-mir-92a-1, hsa-mir-92a-2, hsa-mir-93

microRNA set: 15325244
